Organism: Candida albicans SC5314
Source: Gene Ontology annotations
Aspect: biological process
Evidence codes: IBA biological aspect of ancestor

Genes annotated directly (1):
- ERG9 (bifunctional farnesyl-diphosphate farnesyltransferase/squalene synthase): involved in, IBA

Further genes annotated to more specific terms (1):
ERG20

GO term: farnesyl diphosphate metabolic process
The chemical reactions and pathways involving farnesyl diphosphate, an intermediate in carotenoid, sesquiterpene, squalene and sterol biosynthesis, as well as a substrate in protein farnesylation.
Identifier: GO:0045338
Synonyms: farnesyl diphosphate metabolism
Parent terms: is a phospholipid metabolic process; is a terpenoid metabolic process
Child terms with annotated genes: trans, trans-farnesyl diphosphate biosynthetic process (1)
